Organism: Gallus gallus
Source: miRDB v6.0
Method: targets predicted by MirTarget, scored from 50 to 100; a score above 80 is most likely real

Predicted targets, score 80 to 90 (36):
- ADAMTSL3 (ADAMTS like 3)
- AMD1 (adenosylmethionine decarboxylase 1)
- ANK1 (ankyrin 1)
- AP3S1 (adaptor related protein complex 3 sigma 1 subunit)
- ARHGAP36 (Rho GTPase activating protein 36)
- BRD1 (bromodomain containing 1)
- C14orf105 (C14orf105 homolog)
- CPE (carboxypeptidase E)
- CSNK1A1 (casein kinase 1 alpha 1)
- CTDSPL2 (CTD small phosphatase like 2)
- DOLPP1 (dolichyldiphosphatase 1)
- EDARADD (EDAR associated death domain)
- EP400 (E1A binding protein p400)
- ERGIC1 (endoplasmic reticulum-golgi intermediate compartment 1)
- FBXW2 (F-box and WD repeat domain containing 2)
- FNIP2 (folliculin interacting protein 2)
- GK5 (glycerol kinase 5 (putative))
- GPD2 (glycerol-3-phosphate dehydrogenase 2)
- KCNA6 (potassium voltage-gated channel subfamily A member 6)
- KCNB2 (potassium voltage-gated channel subfamily B member 2)
- LSM11 (LSM11, U7 small nuclear RNA associated)
- MLLT3 (MLLT3, super elongation complex subunit)
- NDNF (neuron-derived neurotrophic factor)
- PPIP5K2 (diphosphoinositol pentakisphosphate kinase 2)
- RAD51B (RAD51 paralog B)
- RGS4 (regulator of G-protein signaling 4)
- RIT2 (Ras like without CAAX 2)
- RORA (RAR related orphan receptor A)
- RPRD1B (regulation of nuclear pre-mRNA domain containing 1B)
- SLC25A12 (solute carrier family 25 member 12)
- SLITRK1 (SLIT and NTRK like family member 1)
- SRSF7L (serine and arginine rich splicing factor 7 like)
- TMEM144 (transmembrane protein 144)
- TRADD (TNFRSF1A associated via death domain)
- TRMT13 (tRNA methyltransferase 13 homolog)
- XYLT1 (xylosyltransferase 1)

Predicted targets, score 90 to 100 (15):
WDR70, MAP2, XPO1, GUCY1A2, KLHL2, RBPMS2, TMEFF1, USP33, ADGRD1, KCNQ5, MYRIP, LRRC75A, CTBP1, CKAP5, PPFIBP1

Transcript models since retired from RefSeq, score 80 or more (12):
- XM_015278888
- XM_015278889
- XM_015296030
- XM_428938
- XM_015289768
- XM_015278887
- XM_015292238
- XM_015287955
- XM_015289771
- XM_015276629
- XM_015287956
- XM_015296029

microRNA: gga-miR-12218-3p
